trehalose biosynthetic process
Schizosaccharomyces pombe, Gene Ontology annotations

The chemical reactions and pathways resulting in the formation of trehalose, a disaccharide that consists of two molecules of glucose and is isomeric with sucrose.

Identifier: GO:0005992
Synonyms: mycose biosynthesis; mycose biosynthetic process; mykose biosynthesis; mykose biosynthetic process; trehalose anabolism; trehalose biosynthesis
Parent terms: is a trehalose metabolic process; is a disaccharide biosynthetic process
Aspect: biological process
Evidence codes: IBA biological aspect of ancestor; IEA electronic annotation; IMP mutant phenotype; ISO sequence orthology

Genes annotated directly (5):
- tps3 (alpha,alpha-trehalose-phosphate synthase): involved in, IEA; ISO; IBA
- tpp1 (trehalose-6-phosphate phosphatase Tpp1): involved in, IMP PMID:11004189; IEA; IBA
- tps1 (alpha,alpha-trehalose-phosphate synthase (UDP-forming)): involved in, IMP PMID:8021171; IMP (happens during cellular response to heat) PMID:9729425; IEA; IBA
- tps2 (trehalose-phosphate synthase Tps2): involved in, IEA; ISO; IBA
- SPOM_SPAC22F8.05 (alpha,alpha-trehalose-phosphate synthase): involved in, IEA; ISO; IBA
